Organism: Homo sapiens
Source: miEAA, miRTarBase mature

microRNAs (7):
- hsa-miR-6889-3p
- hsa-miR-1914-5p
- hsa-miR-1228-3p
- hsa-miR-342-3p
- hsa-miR-377-3p
- hsa-miR-603
- hsa-miR-668-3p

microRNA set: PVRIG
